Gene set: positive regulation of synaptic transmission, gabaergic
Species: Homo sapiens
Database: Harmonizome dataset GO Biological Process Annotations
Description: Any process that activates, maintains or increases the frequency, rate or extent of GABAergic synaptic transmission, the process of communication from a neuron to another neuron across a synapse using the neurotransmitter gamma-aminobutyric acid (GABA). (Gene Ontology, GO_0032230)
Link: http://amigo.geneontology.org/amigo/term/GO:0032230
Set type: biological process
Association: gene-biological process associations from curated gene annotations
Measurement: association by literature curation

Genes (13):
- HAP1 (huntingtin associated protein 1)
- OXTR (oxytocin receptor)
- PRKCE (protein kinase C epsilon)
- KIF5B (kinesin family member 5B)
- NLGN2 (neuroligin 2)
- CA7 (carbonic anhydrase 7)
- TACR1 (tachykinin receptor 1)
- TAC1 (tachykinin precursor 1)
- NPS (neuropeptide S)
- GRIK1 (glutamate ionotropic receptor kainate type subunit 1)
- NLGN1 (neuroligin 1)
- CA2 (carbonic anhydrase 2)
- ADRA1A (adrenoceptor alpha 1A)
